# CD46

Organism: Homo sapiens
Source: miEAA, miRTarBase mature

microRNAs (39):
hsa-miR-548b-3p, hsa-miR-186-5p, hsa-miR-361-5p, hsa-miR-1263, hsa-miR-421, hsa-miR-623, hsa-miR-4780, hsa-miR-3646, hsa-miR-887-5p, hsa-miR-6866-3p, hsa-miR-340-5p, hsa-miR-98-5p, hsa-miR-335-5p, hsa-miR-3121-3p, hsa-miR-4714-3p, hsa-miR-545-3p, hsa-miR-888-5p, hsa-miR-520e-3p, hsa-miR-4724-3p, hsa-miR-520b-3p, hsa-miR-4668-5p, hsa-miR-3925-5p, hsa-miR-4670-3p, hsa-miR-19b-3p, hsa-miR-6513-5p,
hsa-miR-3913-5p, hsa-miR-93-5p, hsa-miR-3120-3p, hsa-miR-6780b-3p, hsa-miR-4698, hsa-miR-652-3p, hsa-miR-181a-5p, hsa-miR-3122, hsa-miR-570-3p, hsa-miR-450a-1-3p, hsa-miR-188-5p, hsa-miR-4709-5p, hsa-miR-150-3p, hsa-miR-101-3p
